Organism: Homo sapiens
Source: ChIP-Atlas target genes
Method: ChIP-seq peaks within 1 kb of the transcription start site, averaged over public experiments; at most 1,000 genes are listed

Genes ranked by mean peak score (151):
MTO1 TTC1 RND1 TRIM15 WNT8A MED21 LOC112694756 NOL6 CWC25 MTFMT KCNB2 ANGPTL6 KAT8 NCKAP1L REPIN1 PYCR2 RRN3 SCN3B ADA SDC4 HEBP2 ABHD17A SPATS2L NLE1 GALNTL5
AMDHD1 CLPB RPL36 NAPSA DPP9 DRC2 HTR1F KLHL34 COQ10A DAGLB FRMPD1 IL12RB1 MB CD160 ACER3 DMD AGMAT LPAR3 BORCS6 ZNF675 NANOGNB TEX19 TRPM6 TNFRSF12A TYK2
SLC25A16 CLDN23 ATP5MGL ADGRB3 CXXC1 SSX7 SPMIP10 FAM240A ARHGEF19 SETSIP PTP4A1 MUC4 OCM2 ILDR1 TBCCD1 TMEM98 UGGT1 OTOA CCL26 EFCAB9 DSG3 GET4 OR7A17 KLHL36 CREB5
POLR2J3 TTC27 CYP4F11 SAMD13 CATSPERG ZMPSTE24 ZNF790 ZNF527 ZNF566 DVL2 ARSA ZNF829 ZNF568 HEXA ARFGEF2 GJB6 ZNF292 TOP3B COL6A1 GAGE8 GAGE2E GAGE2D GAGE13 CASC3 SDHAF1
DEDD STAT6 PLK5 DYNLL1 LSR GAGE2C GAGE2B GAGE2A FOXS1 UBE2QL1 MCOLN1 CCDC187 MDGA1 KAT5 ZNF345 CALY ZCCHC24 PTPRU USP17L15 TNFSF9 ZNF260 SELL ZNF565 ZNF146 ZNF420
SCN1B WSCD1 CACTIN COQ8B RPL37 ATXN7L2 ZNF383 RNF187 DHRS4 CADM4 PHLDB3 RAB7B ACTN2 PSMD8 ADAMTS10 CHRFAM7A BAG6 CAPNS1 C19orf53 ZNF571 ZNF540 SPRING1 RNFT2 IDS SNRPA
ACTMAP

Factor: ZNF438 (zinc finger protein 438)
